GO term: interphase microtubule organizing center
Species: Drosophila melanogaster
Database: Gene Ontology annotations
Description: A microtubule organizing center found in interphase cells, which organize a longitudinal array of three to five MT bundles from the nuclear envelope during interphase. Each MT bundle is composed of two to seven MTs arranged in an antiparallel configuration, with the dynamic MT plus ends extending toward the cell tips and stable minus ends near the nucleus.
Identifier: GO:0031021
Synonyms: iMTOC; interphase microtubule organising center; interphase MTOC
Parent terms: is a microtubule organizing center
Aspect: cellular component
Evidence codes: IBA biological aspect of ancestor; IDA direct assay

Genes annotated directly (2):
- Mzt1 (Mitotic spindle organizing protein 1): is active in, IBA
- Wdr62 (WD repeat domain 62): located in, IDA PMID:26804909
